# negative regulation of kinase activity (GO:0033673)

Organism: Caenorhabditis elegans
Source: WormEnrichr library Coexpression Predicted GO Biological Process 2018
Set type: genes predicted for the term from their co-expression with genes already linked to it

Genes (199):
enu-3.2, popl-1, vab-1, npp-9, dab-1, spd-5, mex-1, inx-22, npp-3, hmp-2, cpg-2, glh-1, hsp-90, nos-3, apc-17, gex-3, lin-5, C16A11.2, set-9, wago-4, fcho-1, rin-1, mrck-1, uba-1, zif-1,
puf-5, cyp-31A3, clh-5, chkr-2, chin-1, clk-2, srgp-1, rod-1, par-4, dyf-3, ima-2, enu-3.5, cin-4, sra-14, klp-7, gtf-2H4, sqv-2, lem-2, impt-1, chc-1, pup-2, nprt-1, let-711, rpn-2, icp-1,
zipt-7.1, dhhc-7, htp-3, K12D12.5, hcp-3, ced-3, let-99, glp-1, par-3, ipla-3, wrn-1, ego-1, psme-4, nhl-2, C01F1.6, F22G12.4, Y48E1C.2, F30F8.10, letm-1, efl-2, cgh-1, hcp-4, Y48B6A.13, tol-1, tra-2,
ocrl-1, taf-6.2, hcp-1, gon-14, chl-1, oma-2, top-3A, nos-1, ntl-2.2, sep-1, uba-2, sdha-2, mrp-4, F47G4.4, smg-8, hip-1, snrp-200, eri-3, npp-21, ppfr-4, cls-2, vps-15, top-3B, lst-4, acly-2,
lat-1, pnpt-1, rtcb-1, prg-1, ints-2, pfs-2, phka-1, mtm-9, mel-11, rnp-8, kca-1, cpar-1, F26F2.7, rtel-1, zyg-9, klp-19, itsn-1, xpb-1, suf-1, vps-50, pigw-1, sqv-5, dna-2, Y59C2A.2, such-1,
fzr-1, pole-1, rga-4, lin-36, mrp-7, M04F3.5, lem-4, tbcd-1, max-2, ntl-3, unc-40, thoc-1, gfat-2, chk-2, sinh-1, nmy-2, hrde-1, pold-1, unc-34, ZK973.1, lin-41, sec-16A.1, puf-3, cye-1, him-6,
phkb-1, snf-6, apc-1, smgl-2, unc-71, cec-7, polh-1, gla-3, orc-1, pisy-1, msh-6, sax-7, puf-8, klp-18, ptr-2, rpn-1, elli-1, cpg-1, Y53C12B.1, cyp-31A2, zyg-8, mel-28, pygl-1, dhhc-8, hmg-12,
sun-1, efa-6, gld-4, tbck-1, csr-1, glh-2, spd-1, tdc-1, abi-1, vps-16, enu-3.3, vacl-14, ani-2, rme-2, arid-1, Y49F6B.9, Y57A10A.31, glo-2, aka-1, F52C6.3, mut-7, gld-1, wve-1, gfat-1
